# BCL2L13

Organism: Homo sapiens
Source: miEAA, miRTarBase mature

microRNAs (58):
- hsa-miR-6865-5p
- hsa-miR-299-3p
- hsa-miR-6799-5p
- hsa-miR-4271
- hsa-miR-6878-3p
- hsa-miR-4441
- hsa-miR-6079
- hsa-miR-6891-5p
- hsa-miR-539-5p
- hsa-miR-3689d
- hsa-miR-3689a-5p
- hsa-miR-4739
- hsa-miR-629-3p
- hsa-miR-4779
- hsa-miR-3689e
- hsa-miR-6780b-5p
- hsa-miR-449a
- hsa-miR-548au-3p
- hsa-miR-6815-5p
- hsa-miR-877-3p
- hsa-miR-3689b-5p
- hsa-miR-1321
- hsa-miR-6872-3p
- hsa-miR-3190-3p
- hsa-miR-6808-5p
- hsa-miR-4491
- hsa-miR-190b-5p
- hsa-miR-449b-5p
- hsa-miR-1301-3p
- hsa-miR-7112-5p
- hsa-miR-6833-5p
- hsa-miR-100-3p
- hsa-miR-4530
- hsa-miR-3619-5p
- hsa-miR-192-5p
- hsa-miR-671-5p
- hsa-miR-34c-5p
- hsa-miR-4657
- hsa-miR-4270
- hsa-miR-4290
- hsa-miR-190a-5p
- hsa-miR-761
- hsa-miR-6783-5p
- hsa-miR-214-3p
- hsa-miR-580-3p
- hsa-miR-4725-3p
- hsa-miR-6851-5p
- hsa-miR-125b-5p
- hsa-miR-6134
- hsa-miR-6510-5p
- hsa-miR-6828-5p
- hsa-miR-3689f
- hsa-miR-3173-3p
- hsa-miR-215-5p
- hsa-miR-4756-5p
- hsa-miR-34a-5p
- hsa-miR-10a-5p
- hsa-miR-6754-5p
